Atf7ip (activating transcription factor 7 interacting protein)
Mus musculus, RegNetwork

Targets (12):
- Aagab (alpha- and gamma-adaptin binding protein)
- Rnf2 (ring finger protein 2)
- Cdk7 (cyclin dependent kinase 7)
- C1qbp (complement component 1, q subcomponent binding protein)
- Gtf2e2 (general transcription factor II E, polypeptide 2 (beta subunit))
- Gtf2h1 (general transcription factor II H, polypeptide 1)
- Setdb1 (SET domain, bifurcated 1)
- Ercc3 (excision repair cross-complementing rodent repair deficiency, complementation group 3)
- Atf7 (activating transcription factor 7)
- Gtf2f1 (general transcription factor IIF, polypeptide 1)
- Ywhab (tyrosine 3-monooxygenase/tryptophan 5-monooxygenase activation protein, beta polypeptide)
- Ccnh (cyclin H)
